# positive regulation of core promoter binding (GO:1904798)

Organism: Mus musculus
Source: miEAA, GO Annotations indirect mature

microRNAs (19):
- mmu-miR-185-5p
- mmu-miR-1a-3p
- mmu-miR-146a-5p
- mmu-miR-680
- mmu-miR-125a-5p
- mmu-miR-203-5p
- mmu-miR-10a-5p
- mmu-miR-7b-5p
- mmu-miR-145a-5p
- mmu-miR-294-5p
- mmu-miR-291a-3p
- mmu-miR-9-5p
- mmu-miR-690
- mmu-miR-324-3p
- mmu-miR-10b-5p
- mmu-miR-434-3p
- mmu-miR-295-5p
- mmu-miR-200a-3p
- mmu-miR-7a-5p
